Organism: Homo sapiens
Source: Enrichr library Genome Browser PWMs
Set type: genes with a predicted binding motif of a transcription factor near the promoter
Resource: http://hgdownload.cse.ucsc.edu/goldenPath/hg18/database/

Genes (159):
SPSB3, LRRC8A, TLE4, TRIM29, C1GALT1C1, HSPA4L, CDYL, SHH, TTYH1, IVNS1ABP, CNTN6, LOC91181, EIF5A, ATP8B2, CREB1, GRIA1, KCNAB3, NPAS2, CIRBP, NUBP2, GAS2, AP1G2, HPCA, ASPH, CITED1,
NECTIN1, NMT2, PTGR3, LOC285513, CACNA1A, KHDRBS2, CUTA, MYLK, B3GALT2, MARCKS, ADCYAP1, PBXIP1, KAT5, LNX2, ESRRB, SP6, APEX2, PIM1, KCTD15, ACF, KMT2C, LONRF3, PYGM, JMJD1C, CIRBP-AS1,
FLJ39779, PCBP4, HOMEZ, GALT, ATP5PD, SH3GL2, ACSL3, AP3D1, TTBK2, RTL9, C1QTNF3, PPP1R2C, KDM3B, LINC00472, EGFLAM, INPP5A, SHFM3, CDR2L, TMEFF2, RNF144B, TREX2, CLOCK, ABCA1, SORBS2, ABAT,
SOCS2, TSPEAR, MIEF1, SEMA3A, NRL, SLA, RALGPS2, CTH, BEND4, PPP2CA, PLEKHH2, TDRP, ARF5, CAMKK2, IL17F, RYR1, MYB, LMO1, LINC00158, KLF4, TSPAN7, PITX2, OPN1SW, SPTAN1, RCOR1,
EPHA7, LRRN2, DTNA, CHMP2B, TRMT10A, STEAP4, REST, KRT9, MGC13053, NLK, DBP, EPHA3, HOXB2, MPP2, SSX2IP, CYRIA, GLYR1, ZNF593, IL22, CCDC178, IL23R, SLC4A7, TMPRSS3, CHRDL1, UBE2L3,
HDAC9, LOC283514, ZFP36L1, HNT, ONECUT2, FSBP, CMTM6, FAM193B, COX4I2, MEDAG, UBE2R2, ZDHHC21, FLJ44313, MMP14, CSMD3, NAA40, LOC92799, PPP1R3A, LRRC20, SYNE1, MEIS2, DMD, SND1-IT1, C1QTNF4, TAF5L,
ATP1B2, DAB2, SLC18A2, BABAM1, OGA, GUCY2F, ANGPT1, GABRB2, BMAL1

Set: V$RORA2 01
